Transcription factor: BCL6B (BCL6B transcription repressor)
Species: Homo sapiens
Database: ChEA3 tissue library, endocrine glands
Content: genes co-expressed with the factor in samples of this tissue

Co-expressed genes (300):
RS1, MYO1A, AC018696.1, RP11-760D2.10, MPRIPP1, REG4, TRIM15, TRIM60P14, DASS-312M4.10, DYNLL1P1, SNRPCP10, AL049758.2, CTC-518B2.8, RCC2P8, FBXL9P, GAPDHP45, RP1-66C13.4, CFAP65, SNRPCP9, NDUFS5P5, OR7E128P, TAC3, RP1-232L24.2, RP4-604A21.1, RP4-730K3.3,
OR4C4P, C8orf89, OR7C1, RP1-39G22.4, RPSAP40, MTCO1P19, RP4-675G8.3, RPL12P17, KCTD9P4, RP11-757G14.3, KHDC1P1, MPPED1, TMEM31, SESN1, MTND2P24, BLOC1S2P1, OR7D1P, AE000660.4, CYMP, ATP5MC2P3, GAST, RP11-1082L8.1, RP11-325E14.2, ZNF491, ZNF34,
MORF4L2P1, OR7E24, RP11-211A18.1, RP11-807H22.5, KNOP1P5, RP11-718L23.1, CH17-262O2.1, MTND5P8, UFSP1, HSPD1P16, RP11-1042B17.1, RP11-169K19.1, HNRNPCP9, ZNF354A, SPINT4, AWAT2, FAM133CP, RPL19P11, SPRR2B, RP11-1267H10.2, RP11-309P22.1, OR52P1, MRPL53P1, SLC25A6P2, CDK2AP2P1,
SATL1, CGB2, RP11-230C9.1, RP11-546B8.3, LA16C-60G3.6, JRKL, COX5BP6, RTL4, RPL7L1P10, ZNF25, MRPL30P1, RP1-182O16.2, RPL12P35, MOCS1, HBZP1, AC243734.1, EIF2S3B, RP11-147K6.2, RP11-366M4.11, NOP56P1, RP11-586K12.13, RP11-763B22.7, RPL12P21, AC092580.1, HAUS6P1,
CEACAM3, DBIL5P, CEMP1, SHISA3, MTND4P10, FAM90A1, AC159540.14, MTND5P29, RAB39B, AC114812.5, MPND, KATNBL1P6, HMGB1P31, FABP1, TMEM81, TMEM204, RP11-1084A12.1, TSHZ1, PSORS1C2, RP4-614C10.3, GZMM, SLC25A5P2, ZNF230, AGTR2, HS6ST1P1,
TPMTP1, MAGEC1, FAR2P4, RP11-574M7.1, SRP72P1, ZNF763, PEF1, RP11-454P7.3, AKR1B10P2, YY2, CLYBL, HMGN1P18, NUTF2P6, MAGEB3, THAP12P9, SLC25A5P8, H2BP6, NCCRP1, AC005262.4, RNF113A, ALPG, MTND2P38, PARS2, KLK6, AP000357.4,
CNN2P6, GGACT, SLC1A7, PLAAT5, AIFM2, GNRH2, KLK9, KRT8P20, RP11-452G18.1, BTD, DHDH, PLA2G5, BTF3P12, SARS2, ITLN1, CCDC33, DDIT3, SLC9A8, GDI2P1, SMYD5, RP3-375P9.2, STK24P1, CCDC3, LMO2, RPS2P2,
TNPO1P3, ZNF565, ZC2HC1A, ISLR, TMEM37, DUXA, CH17-264B6.4, SP6, TMCC1, NUS1P1, FAM86HP, MCAT, PLEKHG1, ARFIP2, REM1, PAK6, DKKL1, AC145212.1, GPR37, C14orf93, SRSF12, FAM120B, ANP32CP, KCTD15, HMGCL,
CDK9, UNK, OR7E117P, TOP3BP1, SLC6A5, SLITRK3, NPRL2, RP11-529A4.7, MED29, HEYL, RP11-927P21.5, TSPAN3, ZNF663P, ARL1, P2RY14, LIPT2, COA5, RP11-466F5.4, PLAC8L1, TUBAP1, FRMD8, PNMA5, PRSS55, CCDC152, BEX4,
TPPP3, RP13-228J13.5, MTND5P6, ADRA2A, FKBP9P1, RPL21P110, MTND5P7, MTND2P8, SNRPCP2, RP11-571F15.2, ITLN2, CXCR5, TPRA1, AUTS2, EBAG9, CLEC4D, NOTUM, RPL23AP38, FKBP6, GATB, FDPSP4, RP11-713C19.2, ALG5, HPS4, EPM2AIP1,
NTS, CA4, RASGEF1A, LTBP1, SIGMAR1, HBE1, TIMCCP1, ST3GAL3, C1QTNF5, ING4, MEIS3P2, TSR2, CD34, RPS5P7, DRC4, SRSF10, LEFTY2, PLPP6, PATZ1, ZSCAN12P1, CRELD1, TULP1, FBXO22, NR2C1, CCDC184,
STRADA, SH3BGR, PBXIP1, IKZF4, GLULP4, AQP5, ADAMTS7P3, PTMAP1, MSRA, MKS1, DUSP8P5, RAMP1, TMEM86A, KRABD2, ENPP7P11, PAXX, BEND5, RAMP2, HLA-DMB, EAPP, GOLGA8H, TMCO4, AZI2, RP11-475I24.1, ST7L
